GO term: cellular response to mechanical stimulus
Species: Dictyostelium discoideum
Database: Gene Ontology annotations
Description: Any process that results in a change in state or activity of a cell (in terms of movement, secretion, enzyme production, gene expression, etc.) as a result of a mechanical stimulus.
Identifier: GO:0071260
Synonyms: cellular mechanical stimulus response
Parent terms: is a response to mechanical stimulus; is a cellular response to abiotic stimulus; is a cellular response to external stimulus
Aspect: biological process
Evidence codes: IBA biological aspect of ancestor; IMP mutant phenotype

Genes annotated directly (2):
- DDB_G0282801 (involucrin repeat-containing protein): involved in, IMP PMID:31964823; IBA
- iplA (Ca2+ channel): acts upstream of or within, IMP (part of slug development involved in sorocarp development) PMID:35859163
